Phenotype: chemical compound accumulation: increased (D-ribitol 5-phosphate)
Species: Saccharomyces cerevisiae S288C
Database: Saccharomyces Genome Database phenotype annotations
Parent terms: is a chemical compound accumulation: increased

Genes whose perturbation gives this phenotype (1):
- PYP1 (putative phosphoric monoester hydrolase): null, classical genetics PMID:30240188
